Gene set: GOBP_MESENCHYMAL_STEM_CELL_PROLIFERATION
Species: Mus musculus
Database: MSigDB 2026.2.Mm, GO biological process
Description: mesenchymal stem cell proliferation
Exact source: GO:0097168

Members (12):
- Abcg2 (ATP binding cassette subfamily G member 2 (Junior blood group))
- Bmp4 (bone morphogenetic protein 4)
- Ccne1 (cyclin E1)
- Fermt2 (fermitin family member 2)
- Ltbp3 (latent transforming growth factor beta binding protein 3)
- Ndufs6 (NADH:ubiquinone oxidoreductase core subunit S6)
- Prnp (prion protein)
- Scrg1 (scrapie responsive gene 1)
- Six2 (sine oculis-related homeobox 2)
- Tgfb1 (transforming growth factor, beta 1)
- Tgfbr1 (transforming growth factor, beta receptor I)
- Vegfc (vascular endothelial growth factor C)
